Organism: Mus musculus
Source: Gene Ontology annotations
Aspect: biological process
Evidence codes: IDA direct assay; IEA electronic annotation; ISO sequence orthology; ISS sequence or structural similarity

Genes annotated directly (10):
- Atp2b4 (ATPase, Ca++ transporting, plasma membrane 4): involved in, IEA; ISO
- Cdkn1a (cyclin dependent kinase inhibitor 1A): involved in, ISS; IEA; ISO
- Cdkn1b (cyclin dependent kinase inhibitor 1B): involved in, IEA
- Cirbp (cold inducible RNA binding protein): acts upstream of or within, IDA PMID:9151692
- Mlf1 (myeloid leukemia factor 1): acts upstream of negative effect, ISS; ISO
- Mn1 (Mn1 proto-oncogene, transcriptional regulator): involved in, IEA; ISO
- Plpp2 (phospholipid phosphatase 2): involved in, ISO
- Rassf1 (Ras association (RalGDS/AF-6) domain family member 1): acts upstream of negative effect, ISS; ISO
- Tcim (transcriptional and immune response regulator): involved in, ISS; IEA; ISO
- Trim39 (tripartite motif-containing 39): involved in, ISS; ISO

Further genes annotated to more specific terms (176):
Myo16, Pten, Phf10, Tcf3, Crlf3, Ube2e2, Adamts1, Larp7, Stil, Sass6, Arid1a, Cpsf3, Ccnh, Cdkn2a, Prkdc, Csf1r, Ppp2ca, Ccl2, Smarcd1, Ddx3x, Gigyf2, Rptor, Dlg1, Sox2, Cdkn2b,
Mdm2, Trp63, Pagr1a, Pkp3, Cpap, Ccnd1, Mnat1, Triap1, Apex1, Wac, Smarcb1, Gjc2, Dpf1, Trp53, Tert, Apc, Ecd, Smarcc1, Smarcc2, Apbb1, AY074887, Susd2, Kmt2e, Adam17, Hacd1,
Ccnd3, Bcl7b, Dcun1d3, Acvr1, Plcg2, Zc3h12d, Pdpn, Pim1, Rdx, Cacnb4, Aif1, Bcl2, Mir26a-1, Tm4sf5, Ino80, Cdkn2d, Stox1, Psme3, Crebbp, Fbxo7, Ctdspl, Sack1d, Arid2, Kcna5, Mir26b,
Kank2, Gas1, Lsm11, Gli1, Plk5, Rbl2, Cdkn1c, Paf1, Kif14, Pkd1, Plrg1, Muc1, Cdk7, Brd7, Cyp1a1, Rfwd3, Smarca4, Ctdsp2, Bcl7c, Zfp655, Pbrm1, Haspin, Dbf4, Mtbp, Rpa2,
Smarcd2, Men1, Cdc73, Rps27l, Tbx2, Klf4, Fam107a, Cul4b, Fbxo31, Bcl7a, Anxa1, Psme2, Ankrd17, Actb, Rgcc, Cdkn2c, Rbl1, Fhl1, Btn2a2, E2f7, Dgkz, Ccne1, Appl2, Bid, Ccnd2,
Rrm1, Actl6a, Ccne2, Senp2, Sde2, Dpf3, Ambra1, Dpf2, Tjp3, Dact1, Plk3, E2f1, Akt1, Gpr15lg, Mepce, Pkd2, Ctdsp1, Cul4a, Rrm2, Gpnmb, Id2, Trex1, Ptpn6, Smarce1, Fgf10,
Actl6b, Ak1, Eif4g1, Smarca2, Tbx1, Tfdp1, Ppp2r3d, Psme1, Ezh2, Lsm10, Slfn1, Prmt2, Rb1, Inhba, Cdk2ap2, Stxbp4, Appl1, Ddr2, Mir26a-2, Egfr, Klf11, Jade1, Plcb1, Mblac1, Anp32b,
Smarcd3

GO term: regulation of cell cycle G1/S phase transition
Any signaling pathway that modulates the activity of a cell cycle cyclin-dependent protein kinase to modulate the switch from G1 phase to S phase of the cell cycle.
Identifier: GO:1902806
Parent terms: is a regulation of cell cycle phase transition
Regulates: regulates cell cycle G1/S phase transition
Child terms with annotated genes: negative regulation of cell cycle G1/S phase transition (68); positive regulation of cell cycle G1/S phase transition (61); regulation of G1/S transition of mitotic cell cycle (162)
